# Altered glycosylation of MUC1 in tumor microenvironment

Organism: Homo sapiens
Source: Harmonizome dataset WikiPathways Pathways 2024
Set type: pathway
Association: protein-pathway associations from curated pathways
Measurement: association by literature curation

Genes (9):
IKBKG, RELA, MUC1, IL6, IKBKB, NFKB1, CHUK, TNF, NFKBIA

Link: https://www.wikipathways.org/pathways/WP4480.html
